DHRS4L2 (Homo sapiens): relations recorded in curated interaction databases

DHRS4L2 interacts with AARS2 (BioGRID) [PMID 26186194]; ACOT7 (IntAct/BioGRID) [PMID 26186194, 28514442, 33961781]; D2HGDH (IntAct/BioGRID) [PMID 26186194, 28514442, 33961781]; DHRS4 (IntAct/BioGRID) [PMID 26186194, 28514442, 33961781]; DHRS4L1 (BioGRID) [PMID 33961781]; MTIF2 (IntAct/BioGRID) [PMID 26186194, 28514442, 33961781]; MYCBP2 (IntAct/BioGRID) [PMID 21653829]; PCNA (IntAct) [PMID 26030842]; PFDN5 (BioGRID) [PMID 33961781]; PREPL (BioGRID) [PMID 33961781]; TUBB8 (BioGRID) [PMID 33961781]; WDR6 (BioGRID) [PMID 33961781]; ZZEF1 (BioGRID) [PMID 26186194].